Organism: Homo sapiens
Source: Enrichr library PFOCR Pathways 2023
Set type: genes read from a pathway figure of a published paper
Resource: https://pfocr.wikipathways.org/

Genes (11):
APC, GSK3B, LGR5, LRP4, LRP5, LRP6, RNF43, WNT1, WNT3A, WNT5A, ZNRF3

Set: PMC6888566 F1
Study: PMC6888566
